hypertensive retinopathy
Homo sapiens, Alliance of Genome Resources disease annotations

Degenerative changes to the RETINA due to HYPERTENSION.

Identifier: DOID:11561
Synonyms: Hypertensive Retinopathies
Parent terms: is a hypertension; is a retinal disease
Evidence codes: IEP expression pattern

Associated genes (1):
- CRP (C-reactive protein): marker, IEP PMID:21091359
